Set: GOBP_MEMBRANE_DEPOLARIZATION
Species: Homo sapiens
Database: MSigDB 2026.2.Hs, GO biological process
Description: membrane depolarization
Exact source: GO:0051899

Members (97):
- SCN4B (sodium voltage-gated channel beta subunit 4)
- MYOC (myocilin)
- ATP1A2 (ATPase Na+/K+ transporting subunit alpha 2)
- NEDD4L (NEDD4 like E3 ubiquitin protein ligase)
- TBX5 (T-box transcription factor 5)
- MIR1-1 (microRNA 1-1)
- DCN (decorin)
- SLC6A4 (solute carrier family 6 member 4)
- NTSR1 (neurotensin receptor 1)
- CHRNA7 (cholinergic receptor nicotinic alpha 7 subunit)
- YWHAH (tyrosine 3-monooxygenase/tryptophan 5-monooxygenase activation protein eta)
- PARP1 (poly(ADP-ribose) polymerase 1)
- HCN2 (hyperpolarization activated cyclic nucleotide gated potassium and sodium channel 2)
- CHRNA1 (cholinergic receptor nicotinic alpha 1 subunit)
- PTPN3 (protein tyrosine phosphatase non-receptor type 3)
- SCN2B (sodium voltage-gated channel beta subunit 2)
- ABL1 (ABL proto-oncogene 1, non-receptor tyrosine kinase)
- SCN8A (sodium voltage-gated channel alpha subunit 8)
- CHRNA6 (cholinergic receptor nicotinic alpha 6 subunit)
- CHRNA5 (cholinergic receptor nicotinic alpha 5 subunit)
- TSPO (translocator protein)
- SMAD7 (SMAD family member 7)
- CACNB2 (calcium voltage-gated channel auxiliary subunit beta 2)
- GOT1 (glutamic-oxaloacetic transaminase 1)
- ANK3 (ankyrin 3)
- MLLT11 (MLLT11 transcription factor 7 cofactor)
- B2M (beta-2-microglobulin)
- FHL1 (four and a half LIM domains 1)
- NPFF (neuropeptide FF-amide peptide precursor)
- CAV1 (caveolin 1)
- CHRNA2 (cholinergic receptor nicotinic alpha 2 subunit)
- HCN3 (hyperpolarization activated cyclic nucleotide gated potassium channel 3)
- GPD1L (glycerol-3-phosphate dehydrogenase 1 like)
- SLMAP (sarcolemma associated protein)
- HCN1 (hyperpolarization activated cyclic nucleotide gated potassium channel 1)
- TRPC4 (transient receptor potential cation channel subfamily C member 4)
- KISS1 (KiSS-1 metastasis suppressor)
- CDKN2A (cyclin dependent kinase inhibitor 2A)
- IFI6 (interferon alpha inducible protein 6)
- ABCD1 (ATP binding cassette subfamily D member 1)
- CHRNE (cholinergic receptor nicotinic epsilon subunit)
- ALB (albumin)
- BCL2 (BCL2 apoptosis regulator)
- SLC8A1 (solute carrier family 8 member A1)
- CNGB1 (cyclic nucleotide gated channel subunit beta 1)
- SCN11A (sodium voltage-gated channel alpha subunit 11)
- P2RX4 (purinergic receptor P2X 4)
- ADCY10 (adenylate cyclase 10)
- CHRNA10 (cholinergic receptor nicotinic alpha 10 subunit)
- CACNA1G (calcium voltage-gated channel subunit alpha1 G)
- KISS1R (KISS1 receptor)
- CHRNB1 (cholinergic receptor nicotinic beta 1 subunit)
- CHRNB3 (cholinergic receptor nicotinic beta 3 subunit)
- HCN4 (hyperpolarization activated cyclic nucleotide gated potassium channel 4)
- CHRNB4 (cholinergic receptor nicotinic beta 4 subunit)
- CREB1 (cAMP responsive element binding protein 1)
- KCNJ2 (potassium inwardly rectifying channel subfamily J member 2)
- SCN1B (sodium voltage-gated channel beta subunit 1)
- BEST2 (bestrophin 2)
- SCN9A (sodium voltage-gated channel alpha subunit 9)
- MIR208A (microRNA 208a)
- CHRNA3 (cholinergic receptor nicotinic alpha 3 subunit)
- CAMK2D (calcium/calmodulin dependent protein kinase II delta)
- RANGRF (RAN guanine nucleotide release factor)
- CHRNA9 (cholinergic receptor nicotinic alpha 9 subunit)
- SCN5A (sodium voltage-gated channel alpha subunit 5)
- SCN10A (sodium voltage-gated channel alpha subunit 10)
- TRPM4 (transient receptor potential cation channel subfamily M member 4)
- CACNA1C (calcium voltage-gated channel subunit alpha1 C)
- MIR26A1 (microRNA 26a-1)
- P2RX7 (purinergic receptor P2X 7)
- ATP5IF1 (ATP synthase inhibitory factor subunit 1)
- SPTBN4 (spectrin beta, non-erythrocytic 4)
- CACNA1D (calcium voltage-gated channel subunit alpha1 D)
- CHRNG (cholinergic receptor nicotinic gamma subunit)
- CHRNB2 (cholinergic receptor nicotinic beta 2 subunit)
- CACNA2D1 (calcium voltage-gated channel auxiliary subunit alpha2delta 1)
- SRC (SRC proto-oncogene, non-receptor tyrosine kinase)
- KDR (kinase insert domain receptor)
- CHRNA4 (cholinergic receptor nicotinic alpha 4 subunit)
- SCN1A (sodium voltage-gated channel alpha subunit 1)
- ASIC3 (acid sensing ion channel subunit 3)
- GJA5 (gap junction protein alpha 5)
- LRRK2 (leucine rich repeat kinase 2)
- BOK (BCL2 family apoptosis regulator BOK)
- SCN3A (sodium voltage-gated channel alpha subunit 3)
- KMT2A (lysine methyltransferase 2A)
- GNAQ (G protein subunit alpha q)
- ANK2 (ankyrin 2)
- CLCN2 (chloride voltage-gated channel 2)
- ADORA2A (adenosine A2a receptor)
- CAV3 (caveolin 3)
- KCNH2 (potassium voltage-gated channel subfamily H member 2)
- FZD9 (frizzled class receptor 9)
- EDN1 (endothelin 1)
- SCN3B (sodium voltage-gated channel beta subunit 3)
- CHRND (cholinergic receptor nicotinic delta subunit)
